Organism: Homo sapiens
Source: DIANA-TarBase v9

Targets supported by Chimeric fragments (96):
- ACBD5 (acyl-CoA binding domain containing 5)
- ADAMTS3 (ADAM metallopeptidase with thrombospondin type 1 motif 3)
- ADM (adrenomedullin)
- ANKRD40 (ankyrin repeat domain 40)
- ANP32B (acidic nuclear phosphoprotein 32 family member B)
- AP1G1 (adaptor related protein complex 1 subunit gamma 1)
- ARHGAP5 (Rho GTPase activating protein 5)
- ASXL2 (ASXL transcriptional regulator 2)
- ATL2 (atlastin GTPase 2)
- ATP11A (ATPase phospholipid transporting 11A)
- ATP5MF (ATP synthase membrane subunit f)
- ATP6V1B2 (ATPase H+ transporting V1 subunit B2)
- ATRAID (all-trans retinoic acid induced differentiation factor)
- B2M (beta-2-microglobulin)
- BCL2L12 (BCL2 like 12)
- BET1 (Bet1 golgi vesicular membrane trafficking protein)
- BLOC1S5-TXNDC5 (BLOC1S5-TXNDC5 readthrough (NMD candidate))
- CALM1 (calmodulin 1)
- CDK5R1 (cyclin dependent kinase 5 regulatory subunit 1)
- COIL (coilin)
- CREB5 (cAMP responsive element binding protein 5)
- CREBRF (CREB3 regulatory factor)
- DBR1 (debranching RNA lariats 1)
- DLG5 (discs large MAGUK scaffold protein 5)
- DUT (deoxyuridine triphosphatase)
- EIF3L (eukaryotic translation initiation factor 3 subunit L)
- FAM135A (family with sequence similarity 135 member A)
- FOXC1 (forkhead box C1)
- GTF2A2 (general transcription factor IIA subunit 2)
- H4C13 (H4 clustered histone 13)
- HOXA10 (homeobox A10)
- IGF2BP3 (insulin like growth factor 2 mRNA binding protein 3)
- ILF2 (interleukin enhancer binding factor 2)
- JAK2 (Janus kinase 2)
- JUN (Jun proto-oncogene, AP-1 transcription factor subunit)
- KBTBD8 (kelch repeat and BTB domain containing 8)
- KIF5B (kinesin family member 5B)
- KIFBP (kinesin family binding protein)
- LATS2 (large tumor suppressor kinase 2)
- LEF1 (lymphoid enhancer binding factor 1)
- LRIF1 (ligand dependent nuclear receptor interacting factor 1)
- LRIG2 (leucine rich repeats and immunoglobulin like domains 2)
- LRRC42 (leucine rich repeat containing 42)
- LRRC58 (leucine rich repeat containing 58)
- MAFK (MAF bZIP transcription factor K)
- MB21D2 (Mab-21 domain containing 2)
- MCM5 (minichromosome maintenance complex component 5)
- MEGF9 (multiple EGF like domains 9)
- MOB1A (MOB kinase activator 1A)
- MOSPD1 (motile sperm domain containing 1)
- MTF2 (metal response element binding transcription factor 2)
- NDE1 (nudE neurodevelopment protein 1)
- NEFL (neurofilament light chain)
- NHLRC3 (NHL repeat containing 3)
- NOCT (nocturnin)
- NOL11 (nucleolar protein 11)
- PDSS1 (decaprenyl diphosphate synthase subunit 1)
- PPP2CA (protein phosphatase 2 catalytic subunit alpha)
- PRDX3 (peroxiredoxin 3)
- PRKAA1 (protein kinase AMP-activated catalytic subunit alpha 1)
- PRMT6 (protein arginine methyltransferase 6)
- RANBP6 (RAN binding protein 6)
- REL (REL proto-oncogene, NF-kB subunit)
- RPS6KA3 (ribosomal protein S6 kinase A3)
- SELENON (selenoprotein N)
- SFPQ (splicing factor proline and glutamine rich)
- SLC11A2 (solute carrier family 11 member 2)
- SLC25A28 (solute carrier family 25 member 28)
- SLFN11 (schlafen family member 11)
- SMPDL3A (sphingomyelin phosphodiesterase acid like 3A)
- SNRPB (small nuclear ribonucleoprotein polypeptides B and B1)
- SPRED1 (sprouty related EVH1 domain containing 1)
- TLCD5 (TLC domain containing 5)
- TMEM167B (transmembrane protein 167B)
- TMEM209 (transmembrane protein 209)
- TMEM35B (transmembrane protein 35B)
- TMEM43 (transmembrane protein 43)
- TP53BP2 (tumor protein p53 binding protein 2)
- TRIM71 (tripartite motif containing 71)
- TRMT5 (tRNA methyltransferase 5)
- TSC22D3 (TSC22 domain family member 3)
- TSR1 (TSR1 ribosome maturation factor)
- TXNIP (thioredoxin interacting protein)
- UBE2T (ubiquitin conjugating enzyme E2 T)
- UTP14C (UTP14C small subunit processome component)
- WASHC4 (WASH complex subunit 4)
- ZFHX3 (zinc finger homeobox 3)
- ZFP62 (ZFP62 zinc finger protein)
- ZMYM1 (zinc finger MYM-type containing 1)
- ZMYM2 (zinc finger MYM-type containing 2)
- ZNF264 (zinc finger protein 264)
- ZNF367 (zinc finger protein 367)
- ZNF703 (zinc finger protein 703)
- ZNF711 (ZFX family zinc finger ZNF711)
- ZNHIT6 (zinc finger HIT-type containing 6)
- ZSCAN12 (zinc finger and SCAN domain containing 12)

Targets supported by Chimeric fragments, HITS-CLIP (1):
VIM

Targets supported by Chimeric fragments, HITS-CLIP, PAR-CLIP (1):
- YTHDF3 (YTH N6-methyladenosine RNA binding protein F3)

Targets supported by Chimeric fragments, PAR-CLIP (48):
- MAT2A (methionine adenosyltransferase 2A)
- CLTC (clathrin heavy chain)
- E2F3 (E2F transcription factor 3)
- PARP1 (poly(ADP-ribose) polymerase 1)
- LCOR (ligand dependent nuclear receptor corepressor)
- PPP2CB (protein phosphatase 2 catalytic subunit beta)
- SOWAHC (sosondowah ankyrin repeat domain family member C)
- NMT1 (N-myristoyltransferase 1)
- PAPOLA (poly(A) polymerase alpha)
- YWHAH (tyrosine 3-monooxygenase/tryptophan 5-monooxygenase activation protein eta)
- KLHL15 (kelch like family member 15)
- RFK (riboflavin kinase)
- SLC38A2 (solute carrier family 38 member 2)
- ZNF507 (zinc finger protein 507)
- ATXN2L (ataxin 2 like)
- ATF7IP (activating transcription factor 7 interacting protein)
- ZBTB33 (zinc finger and BTB domain containing 33)
- ANKRD13C (ankyrin repeat domain 13C)
- ARPP19 (cAMP regulated phosphoprotein 19)
- AGO2 (argonaute RISC catalytic component 2)
- ZRANB2 (zinc finger RANBP2-type containing 2)
- TRRAP (transformation/transcription domain associated protein)
- TET3 (tet methylcytosine dioxygenase 3)
- YTHDF1 (YTH N6-methyladenosine RNA binding protein F1)
- CD274 (CD274 molecule)
- TAOK1 (TAO kinase 1)
- CELF1 (CUGBP Elav-like family member 1)
- BTBD3 (BTB domain containing 3)
- ELOA (elongin A)
- MZT1 (mitotic spindle organizing protein 1)
- HIC2 (HIC ZBTB transcriptional repressor 2)
- SOX4 (SRY-box transcription factor 4)
- CDCA2 (cell division cycle associated 2)
- LATS1 (large tumor suppressor kinase 1)
- RAP2C (RAP2C, member of RAS oncogene family)
- MIER3 (MIER family member 3)
- NFIB (nuclear factor I B)
- TNRC6A (trinucleotide repeat containing adaptor 6A)
- G3BP1 (G3BP stress granule assembly factor 1)
- ATP2A2 (ATPase sarcoplasmic/endoplasmic reticulum Ca2+ transporting 2)
- SRRM2 (serine/arginine repetitive matrix 2)
- PMAIP1 (phorbol-12-myristate-13-acetate-induced protein 1)
- SESN3 (sestrin 3)
- ELK4 (ETS transcription factor ELK4)
- SIKE1 (suppressor of IKBKE 1)
- NFATC2IP (nuclear factor of activated T cells 2 interacting protein)
- CNOT6 (CCR4-NOT transcription complex subunit 6)
- FBXO30 (F-box protein 30)

Targets supported by Chimeric fragments, qCLASH (1):
- UBR4 (ubiquitin protein ligase E3 component n-recognin 4)

Targets supported by HITS-CLIP (72):
ANKHD1, ANKHD1-EIF4EBP3, ARHGAP11A, ARHGAP11A-SCG5, ATXN7L1, CACNB4, CALN1, CBX3, CIAO1, CLASP1, COL4A1, COL4A5, CPSF6, CTPS2, CTSH, CX3CR1, DENND4A, DHX29, DHX57, DKK3, DLAT, DLGAP4, DYNC2H1, EIF3I, ELP1,
EPHA4, EXOC1, GPATCH8, HECTD2, KBTBD6, KDM3B, LMTK2, MAP4K4, MCF2, MLLT10, MMS19, MTDH, MTHFR, MYO5A, NALCN, NBEA, NCDN, NCOR1, NDUFS1, NELL2, NIPA2, NPAT, NUMA1, OLFM3, PLAG1,
PPM1E, PPP1R9B, PPP4R4, PRKAA2, PXDC1, SCRT1, SLC44A5, SLC46A1, SNX12, SOCS7, SORCS3, SPAST, SWSAP1, TANC2, TPM4, UGCG, UNC5A, USP47, VPS35, YLPM1, YWHAZ, ZBED6

Targets supported by HITS-CLIP, PAR-CLIP (29):
- AGFG1 (ArfGAP with FG repeats 1)
- APC (APC regulator of Wnt signaling pathway)
- ARF1 (ARF GTPase 1)
- ARFIP1 (ARF interacting protein 1)
- BABAM2 (BRISC and BRCA1 A complex member 2)
- CERS2 (ceramide synthase 2)
- CRBN (cereblon)
- EIF2B1 (eukaryotic translation initiation factor 2B subunit alpha)
- ELOVL5 (ELOVL fatty acid elongase 5)
- GARRE1 (granule associated Rac and RHOG effector 1)
- GSPT1 (G1 to S phase transition 1)
- HNRNPL (heterogeneous nuclear ribonucleoprotein L)
- HSP90AB1 (heat shock protein 90 alpha family class B member 1)
- KLHL36 (kelch like family member 36)
- MAP1B (microtubule associated protein 1B)
- MED6 (mediator complex subunit 6)
- MORC3 (MORC family CW-type zinc finger 3)
- NAB1 (NGFI-A binding protein 1)
- NCAPD2 (non-SMC condensin I complex subunit D2)
- NDRG3 (NDRG family member 3)
- NIPBL (NIPBL cohesin loading factor)
- NIT1 (nitrilase 1)
- PRRC2C (proline rich coiled-coil 2C)
- RAD23B (RAD23 nucleotide excision repair protein B)
- RAP1A (RAP1A, member of RAS oncogene family)
- RAPGEF2 (Rap guanine nucleotide exchange factor 2)
- SREK1 (splicing regulatory glutamic acid and lysine rich protein 1)
- THBS1 (thrombospondin 1)
- WNK1 (WNK lysine deficient protein kinase 1)

Targets supported by Luciferase Reporter Assay (1):
- GNAI1 (G protein subunit alpha i1)

Targets supported by Luciferase Reporter Assay, Western Blot, qPCR (1):
- RBFOX2 (RNA binding fox-1 homolog 2)

Targets supported by PAR-CLIP (1151):
AAK1, AASDHPPT, ABCA12, ABCC12, ABCG1, ABHD12, ABHD3, ABI1, ACOX3, ACTBL2, ACTN1, ACTR2, ACVR1C, ACVR2B, ADAM19, ADAM9, ADAR, ADD3, ADGRA3, ADGRB2, ADGRG1, ADGRL1, ADGRL2, ADIPOR1, ADIPOR2,
ADNP, AFF1, AFF4, AK4, AKAP9, AKT3, AMOTL2, ANGEL1, ANKIB1, ANKRD11, ANKRD44, ANO6, ANXA6, AP1AR, AP1G2, AP1M2, AP1S3, AP2A1, AP2B1, AP2M1, AP3B1, AP3M1, APBB2, APLP2, APRT,
ARB2A, ARCN1, ARF3, ARHGAP31, ARHGAP32, ARHGAP45, ARID3A, ARID5B, ARIH2, ARK2N, ARLN, ARPC4, ASAP1, ASAP2, ASB5, ASCC2, ASXL1, ASZ1, ATAD2, ATE1, ATF1, ATG14, ATG2A, ATG4A, ATG5,
ATL3, ATN1, ATOSA, ATP1B1, ATP2B1, ATP2C1, ATP5F1B, ATP6V0E1, ATP9A, ATPAF2, ATXN1, ATXN3, ATXN7L3B, B4GALT5, B4GALT6, BAHD1, BCL2, BCL2L13, BHLHE40, BICRAL, BIRC3, BIRC5, BIRC6, BIVM-ERCC5, BLM,
BLNK, BLTP2, BLTP3A, BMPR2, BORA, BPNT2, BRCC3, BRD10, BRD4, BROX, BRWD1, BRWD3, BTBD1, BTBD7, BTF3, C8orf58, CA2, CALCOCO2, CALU, CAMK4, CAPG, CAPN15, CAPZB, CAV1, CBX5,
CCN1, CCND1, CCND2, CCNF, CCNT2, CCNY, CCT6A, CCT7, CD109, CD180, CD226, CD276, CD2BP2, CD44, CD81, CDC123, CDC42SE1, CDC50A, CDC50B, CDC5L, CDC73, CDH1, CDK1, CDK13, CDK6,
CDKL5, CDKN1B, CDR2, CDV3, CEBPZOS, CELF2, CENPL, CEP83, CEPT1, CERS6, CFAP97, CGN, CHD4, CHD9, CHML, CHMP2B, CHP1, CHRAC1, CHTOP, CKAP2L, CKAP5, CLCN4, CLIP1, CLOCK, CLP1,
CLSPN, CLSTN1, CLUH, CMPK1, CMTM6, CNBP, CNOT6L, CNST, CNTF, COA1, COPB2, COQ8A, CORO1A, CORO1C, CPD, CPEB2, CPEB4, CPNE1, CPSF1, CPSF7, CPT2, CREB3L2, CREG1, CRK, CRKL,
CROT, CRTAP, CSDE1, CSE1L, CSNK1D, CTDNEP1, CTDSPL, CTDSPL2, CTNNB1, CTNND1, CTSC, CUL5, CUX1, CXCL5, CYLD, CYP4F3, CYP7B1, CYREN, CYTH1, DAZAP1, DBNDD2, DCAF11, DCAF6, DCBLD2, DCDC1,
DCTN5, DCUN1D3, DDHD1, DDX21, DDX3Y, DDX54, DDX56, DDX6, DENND4B, DENND5A, DERL1, DESI1, DHRS3, DHX15, DHX9, DICER1, DISC1, DLX1, DMD, DMTF1, DNAJA2, DNAJB14, DNAJB9, DOCK10, DOK3,
DPP8, DRAM2, DRG1, DROSHA, DSE, DTWD1, DYNC1H1, DYRK1A, E2F4, E2F5, E2F7, EBF1, ECPAS, EEF2, EEF2K, EFCAB14, EFNA4, EFTUD2, EGFR, EHMT1, EID1, EIF3G, EIF3M, EIF4G1, EIF4G2,
EIF5A, ELL, ELMO1, ELOF1, EMC1, ENO1, ENSG00000254692, ENSG00000258311, ENSG00000270299, ENSG00000285253, ENTPD1, EPAS1, EPC2, EPM2AIP1, ERBIN, ERN1, ETF1, ETS2, ETV4, ETV5, EVI2A, EXOC3, EXOC8, F11R, FAAP20,
FADS2, FAM111B, FAM120B, FAM168B, FAM177A1, FASN, FBRSL1, FBXO32, FECH, FEM1B, FEM1C, FEZ1, FGF2, FHIP2A, FHOD3, FKBP1A, FKBP1C, FLNA, FLNC, FLT1, FMR1, FN1, FNDC3B, FNIP1, FNTB,
FOCAD, FOXK1, FOXM1, FOXP1, FRS2, FSCN1, FSD1L, FTL, FXR1, FZD6, G3BP2, GALNT2, GANAB, GATAD2B, GCH1, GCN1, GCNT2, GCSAM, GGNBP2, GLS, GMIP, GMPPB, GNAI2, GOLM1, GOLT1B,
GPCPD1, GPD2, GPR107, GPR15, GPR161, GPRIN3, GPSM2, GPSM3, GRAMD4, GRB10, GRK2, GRK5, GRSF1, GSK3B, GSKIP, GSS, GTF2I, GTPBP10, GTPBP2, H3-3B, H4C15, H4C2, HACE1, HAPSTR1, HAS3,
HAUS6, HBP1, HCFC2, HDGFL2, HDLBP, HEATR6, HECTD1, HELZ2, HERC1, HERC4, HERPUD1, HIPK1, HIPK2, HIPK3, HIVEP2, HLA-DPA1, HMGA1, HMGB2, HNRNPA2B1, HNRNPLL, HNRNPU, HNRNPUL1, HOXB9, HSP90B1, HSPA14,
HUWE1, HYCC2, IER2, IFRD1, IFT38, IGF2BP1, IL1RAP, IL21R, IL6ST, ILF3, IMMT, INCENP, INO80D, INTS1, INTS6L, IPO11, IPO7, IRF1, IRF2BPL, IRF9, ISG20L2, ITGAE, ITGB1, ITGB4, ITPKC,
ITPRID2, JADE1, JADE2, JMY, KAT2B, KAT6B, KATNAL1, KCTD3, KDELR1, KDELR2, KDM2A, KDM5A, KDM5B, KHDC4, KHDRBS1, KHDRBS3, KHSRP, KIF18A, KIF20A, KLF12, KLF13, KLF6, KLHDC10, KLHL14, KLHL20,
KLHL33, KLHL9, KMT2A, KMT2D, KMT2E, KNTC1, KPNA4, KPNA5, KPNB1, KRABD5, KRT80, L3MBTL3, LAMTOR2, LAPTM4A, LARP1, LARP4, LARP4B, LBR, LDLR, LENG8, LGR4, LIMA1, LIMK1, LITAF, LMAN1,
LMBR1L, LMF2, LMO7, LNPEP, LNPK, LOC128125822, LONRF1, LPGAT1, LRBA, LRCH1, LRFN4, LRIG3, LRP12, LRP6, LRRC8B, LSM11, LSM14B, MACF1, MAF1, MAL2, MAML2, MANEA, MAP3K2, MAP3K4, MAP3K7,
MAP4, MAPK6, MARCHF6, MARCHF7, MARCKS, MARK2, MAX, MBNL1, MCL1, MCM9, MDM2, MED14, MED21, MEF2D, METAP1, METTL13, MEX3C, MFN1, MFSD11, MGST1, MICU2, MIGA1, MKI67, MKNK2, MLEC,
MLLT1, MLLT3, MLLT6, MMUT, MOB1B, MOB3A, MOSPD2, MPRIP, MR1, MRM2, MRPL10, MRPL44, MRPS18B, MRPS25, MRPS35, MRRF, MSC, MSH6, MSI2, MSMO1, MT-ND6, MTARC2, MTF1, MTFMT, MTMR9,
MTPN, MUC5B, MXI1, MYH14, MYH9, MYLIP, MYO1C, MYO7B, MYO9A, N4BP1, NAA10, NAA30, NAPG, NARS2, NBN, NCAPH, NCK1, NCKAP1, NCKAP1L, NCOA1, NDUFA10, NDUFA9, NDUFAF4, NDUFC1, NDUFC2,
NEBL, NEK3, NEK4, NEO1, NES, NF1, NFATC2, NFATC3, NFIC, NFKB1, NGLY1, NHLRC2, NHSL3, NIN, NISCH, NLRP4, NME1, NMI, NOTCH2, NPAS2, NR1H2, NR2C2AP, NRP1, NSD1, NT5DC2,
NUB1, NUCKS1, NUDT21, NUFIP2, NUP153, NUP155, NUP35, NUP62CL, NUP85, NXPH4, OAS2, ODR4, OPA1, ORMDL1, OS9, OSBPL3, OSBPL8, OTUB1, P4HB, PAFAH1B2, PALS1, PANK4, PAPOLG, PAQR3, PARD6B,
PAX9, PAXBP1, PBRM1, PCBD1, PCDHGA3, PCDHGB6, PCNP, PCNX1, PDCL, PDE7A, PDHA1, PDLIM5, PDXK, PDZD8, PEF1, PEG10, PELI1, PELP1, PEX2, PFDN1, PFDN6, PGD, PGM1, PHB1, PHF19,
PHF20, PHF20L1, PHF6, PHIP, PHLDA3, PHLPP2, PIGT, PIK3C2A, PIK3CD, PIK3R3, PIK3R4, PIM2, PITHD1, PKNOX1, PLCG1, PLEKHA5, PLEKHB2, PLEKHO1, PLK1, PLPP6, PMPCB, PNN, POC5, POLE3, POLR1B,
POLR1H, POLR2B, POMP, POP1, POP5, POU2F1, POU2F2, PPARGC1B, PPIF, PPIL4, PPIP5K2, PPM1A, PPM1G, PPP1CC, PPP1R10, PPP1R12A, PPP1R15B, PPP1R8, PPP2R5C, PPP4R1, PPT1, PRDM11, PRDM2, PRDM4, PREB,
PRKACA, PRKAR1A, PROSER1, PRPF8, PRRC2A, PRRC2B, PSD4, PSMA5, PSMA6, PSMB1, PSMD11, PSMD3, PTAR1, PTBP1, PTBP2, PTBP3, PTDSS1, PTEN, PTK7, PTN, PTPN13, PTPN4, PTPRC, PTPRK, PTPRS,
PTTG2, PUF60, PUM1, PXDN, QKI, QSER1, RAB11FIP1, RAB11FIP2, RAB14, RAB22A, RAB23, RAB35, RAB5B, RABGEF1, RACGAP1, RACK1, RAD21, RAD50, RANGAP1, RAP2B, RARA, RASA1, RASA3, RAVER1, RBCK1,
RBM14, RBM19, RBM26, RBM39, RBM47, RBMS2, RC3H1, RC3H2, RCN2, RCSD1, RELN, RELT, RESF1, RFX3, RHOA, RHOBTB3, RICTOR, RIMOC1, RIOK3, RIT1, RMDN1, RMND5A, RNF121, RNF138, RNF157,
RNF19A, RNF38, RNF6, RNPS1, RO60, RPGR, RPL22, RPL28, RPL5, RPLP1, RPRD1A, RPS4Y1, RRAGC, RREB1, RRM1, RRP1B, RSBN1, RTN4, RUMY1, RUNX1T1, RUNX2, S100A10, SACK1G, SAMD14, SAMD4B,
SAMD8, SAMTOR, SAR1A, SARAF, SART3, SAT1, SBF2, SBNO1, SC5D, SCAF11, SCAMP1, SCAMP3, SCLY, SCML2, SCOC, SCRN1, SDCBP, SDF2, SDHD, SEC14L1, SEC24A, SEC24C, SEC31A, SEC61A1, SECISBP2L,
SEMA3F, SEPTIN2, SEPTIN8, SERINC1, SERINC3, SERPINB9, SERTAD2, SETD1B, SETD3, SETD7, SF1, SGMS1, SH2B3, SH3TC1, SHOC2, SIRPA, SIRT5, SIX4, SKP2, SLAIN1, SLAIN2, SLC10A7, SLC15A4, SLC16A1, SLC16A14,
SLC16A3, SLC16A9, SLC1A1, SLC25A3, SLC25A36, SLC25A39, SLC25A5, SLC27A4, SLC29A2, SLC2A1, SLC2A13, SLC2A3, SLC30A1, SLC30A7, SLC30A8, SLC35A1, SLC35F2, SLC38A1, SLC6A8, SLC7A5, SLTM, SMAD5, SMAD7, SMARCD1, SMC1A,
SMCO4, SMG1, SMIM13, SMNDC1, SMPD4, SNRK, SNRNP200, SNX18, SNX27, SOCS4, SOCS5, SOD2, SOS1, SPAG5, SPATA20, SPCS3, SPEN, SPOP, SPOPL, SPPL2A, SPRING1, SPRY4, SPTAN1, SPTBN1, SPTSSA,
SRCAP, SREBF2, SRPK1, SRSF11, SS18, SSR3, ST14, ST3GAL1, ST3GAL2, STAG2, STARD3NL, STARD4, STAT1, STAU1, STC2, STIP1, STK35, STK38L, STOM, STRADA, STT3A, STX12, SUGT1, SUN1, SURF4,
SWAP70, SYAP1, TAB2, TAB3, TAF7, TAF8, TANK, TAP2, TATDN2, TAX1BP1, TBC1D13, TBC1D25, TBCD, TBPL1, TCF12, TCF4, TCF7L1, TENM2, TENT5C, TERF2, TET1, TET2, TEX2, TFAM, TFRC,
TGM2, THAP1, THRAP3, THUMPD3, TIFA, TIMELESS, TIMP1, TIPARP, TLCD4, TM4SF1, TM7SF3, TMBIM4, TMBIM6, TMCC1, TMED7, TMEM107, TMEM184B, TMEM185B, TMEM201, TMEM266, TMEM33, TMEM41B, TMEM51, TMEM60, TMEM63B,
TMEM64, TMEM87A, TMEM9B, TMOD3, TMPRSS3, TMTC2, TNF, TNFRSF19, TNKS, TNRC6B, TNS1, TOP3A, TP53INP2, TPBG, TPD52, TPD52L2, TRAF7, TRAK2, TRAM1, TRAPPC14, TRIM24, TRIM25, TRIM35, TRIM66, TRIO,
TRPS1, TSC1, TSC22D4, TSN, TTBK2, TTF1, TTYH3, TUBB4B, TUBD1, TXLNA, TXNDC5, TXNL1, U2AF2, UBA52, UBA6, UBAP1, UBE2D1, UBE2D3, UBE2G1, UBE2Z, UBFD1, UBR3, UBXN7, UFL1, UGDH,
UQCC6, UQCRB, UQCRC1, URB1, URB2, URGCP, USP14, USP21, USP25, USP31, USP33, USP42, USP45, USP46, UTP23, VASH2, VCL, VGLL4, VMA21, VPS13A, VPS13C, VPS45, VPS4B, VSIG10, VWA3B,
WAPL, WARS1, WASF2, WDFY1, WDR83OS, WEE1, WSB1, XIAP, XPO4, XPO6, XPO7, XRCC5, YIPF5, YIPF6, YOD1, YWHAB, YWHAE, ZBED3, ZBED5, ZBTB18, ZBTB20, ZBTB39, ZBTB41, ZBTB44, ZBTB7A,
ZC3H12C, ZC3H4, ZC3HAV1L, ZCCHC14, ZCCHC2, ZCCHC3, ZDHHC15, ZDHHC20, ZDHHC3, ZFAND5, ZFC3H1, ZFHX4, ZFP36L1, ZFP36L2, ZFP91, ZKSCAN4, ZMAT3, ZMYM4, ZMYND19, ZNF100, ZNF107, ZNF117, ZNF12, ZNF121, ZNF138,
ZNF141, ZNF146, ZNF148, ZNF207, ZNF224, ZNF253, ZNF254, ZNF257, ZNF275, ZNF280B, ZNF281, ZNF318, ZNF326, ZNF335, ZNF341, ZNF395, ZNF426, ZNF43, ZNF430, ZNF431, ZNF444, ZNF470, ZNF486, ZNF493, ZNF503,
ZNF518B, ZNF557, ZNF595, ZNF611, ZNF615, ZNF652, ZNF675, ZNF676, ZNF678, ZNF680, ZNF682, ZNF708, ZNF714, ZNF723, ZNF724, ZNF726, ZNF737, ZNF823, ZNF85, ZNF91, ZNF93, ZNF98, ZNF99, ZNFX1, ZSWIM5,
ZYX

Targets supported by PAR-CLIP, qCLASH (12):
- PICALM (phosphatidylinositol binding clathrin assembly protein)
- BCL2L11 (BCL2 like 11)
- MRFAP1 (Morf4 family associated protein 1)
- RSF1 (remodeling and spacing factor 1)
- SMARCC1 (SWI/SNF related BAF chromatin remodeling complex subunit C1)
- MT-ND5 (mitochondrially encoded NADH dehydrogenase 5)
- RPLP0 (ribosomal protein lateral stalk subunit P0)
- SYNGR2 (synaptogyrin 2)
- MYC (MYC proto-oncogene, bHLH transcription factor)
- GPI (glucose-6-phosphate isomerase)
- MT-ND4 (mitochondrially encoded NADH dehydrogenase 4)
- ABCC1 (ATP binding cassette subfamily C member 1 (ABCC1 blood group))

Targets supported by qCLASH (41):
- MT-CO1 (mitochondrially encoded cytochrome c oxidase I)
- TSC22D2 (TSC22 domain family member 2)
- ATRN (attractin)
- GNAI3 (G protein subunit alpha i3)
- SLC25A13 (solute carrier family 25 member 13)
- AARS2 (alanyl-tRNA synthetase 2, mitochondrial)
- QARS1 (glutaminyl-tRNA synthetase 1)
- BTG2 (BTG anti-proliferation factor 2)
- DPYSL2 (dihydropyrimidinase like 2)
- DERA (deoxyribose-phosphate aldolase)
- HSPA9 (heat shock protein family A (Hsp70) member 9)
- YTHDC1 (YTH N6-methyladenosine RNA binding protein C1)
- TIMM10B (translocase of inner mitochondrial membrane 10B)
- FSTL1 (follistatin like 1)
- MT-ATP6 (mitochondrially encoded ATP synthase 6)
- PTPRO (protein tyrosine phosphatase receptor type O)
- EPRS1 (glutamyl-prolyl-tRNA synthetase 1)
- ARHGEF11 (Rho guanine nucleotide exchange factor 11)
- MT-CO3 (mitochondrially encoded cytochrome c oxidase III)
- SLC12A2 (solute carrier family 12 member 2)
- MAPK1 (mitogen-activated protein kinase 1)
- CKAP2 (cytoskeleton associated protein 2)
- DIMT1 (DIM1 rRNA methyltransferase and ribosome maturation factor)
- PSMB2 (proteasome 20S subunit beta 2)
- AQP1 (aquaporin 1 (Colton blood group))
- COPS2 (COP9 signalosome subunit 2)
- PRDX5 (peroxiredoxin 5)
- PANK3 (pantothenate kinase 3)
- PLK2 (polo like kinase 2)
- KCTD5 (potassium channel tetramerization domain containing 5)
- MT-CO2 (mitochondrially encoded cytochrome c oxidase II)
- HIC1 (HIC ZBTB transcriptional repressor 1)
- MT-ND2 (mitochondrially encoded NADH dehydrogenase 2)
- THOC2 (THO complex subunit 2)
- FOSL1 (FOS like 1, AP-1 transcription factor subunit)
- ATP6V0D1 (ATPase H+ transporting V0 subunit d1)
- ENSG00000268400
- DOT1L (DOT1 like histone lysine methyltransferase)
- COX10 (cytochrome c oxidase assembly factor heme A:farnesyltransferase COX10)
- MRPL58 (mitochondrial ribosomal protein L58)
- XAB2 (XPA binding protein 2)

microRNA: hsa-miR-320d
